Organism: Macaca mulatta
Source: Gene Ontology annotations
Aspect: molecular function
Evidence codes: IBA biological aspect of ancestor; IEA electronic annotation

Genes annotated directly (1):
- UROS: enables, IEA; IBA

GO term: uroporphyrinogen-III synthase activity
Catalysis of the reaction: hydroxymethylbilane = H2O + uroporphyrinogen III.
Identifier: GO:0004852
Parent terms: is a hydro-lyase activity
